GO term: regulation of membrane depolarization during cardiac muscle cell action potential
Species: Rattus norvegicus
Database: Gene Ontology annotations
Description: Any process that modulates the frequency, rate or extent of membrane depolarization during a cardiac muscle cell action potential.
Identifier: GO:1900825
Parent terms: is a regulation of membrane depolarization during action potential
Regulates: regulates membrane depolarization during cardiac muscle cell action potential
Child terms with annotated genes: negative regulation of membrane depolarization during cardiac muscle cell action potential (1); positive regulation of membrane depolarization during cardiac muscle cell action potential (2)
Aspect: biological process
Evidence codes: IBA biological aspect of ancestor; IEA electronic annotation; ISO sequence orthology

Genes annotated directly (4):
- Rangrf (RAN guanine nucleotide release factor): involved in, IBA; ISO
- Cav3 (caveolin 3): involved in, IEA; ISO
- Gja5 (gap junction protein, alpha 5): acts upstream of or within, ISO
- Slmap (sarcolemma associated protein): involved in, IBA; ISO

Further genes annotated to more specific terms (1):
Ank3
